coronary restenosis
Rattus norvegicus, Rat Genome Database disease ontology annotations

Recurrent narrowing or constriction of a coronary artery following surgical procedures performed to alleviate a prior obstruction.

Identifier: DOID:4247
Synonyms: coronary restenoses
Parent terms: is a coronary stenosis
Evidence codes: IDA direct assay; IEP expression pattern; ISO sequence orthology

Genes annotated directly (23):
- Mthfr (methylenetetrahydrofolate reductase): ISO from CTD PMID:16489563
- Cxcr3 (C-X-C motif chemokine receptor 3): ISO PMID:14578618
- Lox (lysyl oxidase): IDA PMID:15218472
- Mapk1 (mitogen activated protein kinase 1): IDA PMID:15583728
- Spp1 (secreted phosphoprotein 1): ISO PMID:12114325; ISO PMID:16373617
- Mbl2 (mannose binding lectin 2): susceptibility, ISO PMID:15790942
- Mmp3 (matrix metallopeptidase 3): ISO from CTD PMID:8662692
- Myc (MYC proto-oncogene, bHLH transcription factor): treatment, IDA PMID:7955204
- Npy5r (neuropeptide Y receptor Y5): IEP PMID:12689918
- Cdh13 (cadherin 13): IEP PMID:12376824
- Oaz1 (ornithine decarboxylase antizyme 1): susceptibility, ISO PMID:17761941
- Tp53 (tumor protein p53): ISO PMID:14740296
- Itgb2 (integrin subunit beta 2): ISO PMID:11703955
- Hmox1 (heme oxygenase 1): ISO PMID:14529548 | susceptibility, ISO PMID:16020495
- Bche (butyrylcholinesterase): susceptibility, ISO PMID:17275003
- Tnf (tumor necrosis factor): ISO from CTD PMID:16319143; ISO PMID:16319143
- Ahsp (alpha hemoglobin stabilizing protein): ISO PMID:35144391
- Cxcl10 (C-X-C motif chemokine ligand 10): ISO PMID:14578618
- Mmp7 (matrix metallopeptidase 7): treatment, IEP PMID:21139058
- F2r (coagulation factor II (thrombin) receptor): ISO PMID:14529396
- Adipoq (adiponectin, C1Q and collagen domain containing): ISO from CTD PMID:12138120
- Ucp3 (uncoupling protein 3): susceptibility, ISO PMID:17786284
- Ace (angiotensin I converting enzyme): ISO from CTD PMID:9236417
